Organism: Homo sapiens
Source: Enrichr library GeDiPNet 2023
Set type: genes associated with a disease
Resource: http://gedipnet.bicnirrh.res.in/

Genes (15):
SOD2, ISCU, TRNT1, PUS1, ABCB7, NDUFB11, SLC19A2, ALAS2, LARS2, GLRX5, GDF15, WFS1, SLC25A38, YARS2, HSPA9

Gene list: Sideroblastic Anemia
